# interanterodorsal nucleus

Organism: Mus musculus
Source: Enrichr library Allen Brain Atlas
Set type: genes expressed above or below the brain average in a brain structure
Resource: http://www.brain-map.org/

Up-regulated or higher (300):
Timp3, Rab3c, Amotl1, Oprm1, Cacng4, Traip, Grm4, Ankrd52, Pou5f2, Zdhhc22, Epha1, Avpi1, Far2, Synpo2l, Fzd7, Ptpn3, Tsg101, Clasp2, Srgap1, Kpna2, Adamts16, Stxbp6, Sptlc2, Gpx1, Irag1,
Igfbp5, Maoa, C11ORF88, Mical3, Tmem150c, Gckr, SLCO1A2, Slc7a8, Arhgef5, Prkcd, Slc1a2, Ankrd2, Lrtm2, Septin10, Rasl11a, Eml1, Scarb1, Abhd12b, Calb2, Snx31, Dnhd1, Shox2, Thsd7b, Tcf7l2, Nkd1,
Necab1, Fem1c, Ilk, Galr1, Cntnap3, Gpat2, Pyy, Cacna1g, Ppp4r4, Rims2, Inpp5a, Chrna9, Dnali1, Lrp10, Tox, Prox1, Zfp804a, C1ORF95, Snx33, Cyld, Nsfl1c, Atp10a, Kif9, Shisa9, Vwa3a,
C2ORF72, Ntrk1, Zmat4, Pik3c3, Slco1c1, Pappa2, Ptp4a3, Suv39h2, Pik3cb, Tm4sf20, Pmvk, Mthfr, Tdrd7, Jup, Wdfy4, Snca, Agfg1, Bloc1s1, Cntn4, Tnfsf8, Arvcf, Man2b2, Pcsk2, Unc80, C2ORF88,
Fanci, Endou, Itsn1, Clybl, Ankrd6, Maob, Gpr153, Slc17a8, Slitrk6, Atr, C15ORF26, Grid2ip, Stx3, Smad2, Adarb1, Sntb1, Tekt1, Slc29a1, Snx29, Zfp579, Mrps28, Gpc1, Cdhr4, Dixdc1, Mapk8,
Samd5, Zfp57, C4ORF50, Hjv, Inpp4b, Lef1, Cit, Marco, Mgat5b, Tbck, Nemp1, Id4, Rora, Flnb, Ppp2r5d, Hes3, ACSM2A, Ddah1, Ptpn4, Pakap, Chst10, Retreg1, Gbx2, Tmem107, Itm2b,
Ctnnd1, Fam131b, Rorb, Avp, Zic1, Sema4d, Sh3d19, Kcnmb1, Fzr1, Pdp1, Polk, Lrrc46, Map3k8, Plekhg1, Ndst1, Tmem150a, C17ORF70, Shc1, Stard10, Zfhx3, Musk, Kcna4, Fam20c, Atp11a, Gpr4,
Phka2, Ap2m1, Nfatc1, Creg1, Tmem236, Ccdc134, Ntng1, Trpv4, Tm4sf1, Scai, Idh2, Oxr1, Meig1, Mon1b, Rcsd1, Ctnnbip1, C2ORF81, Pglyrp3, Adgrd1, Tspan4, Nt5dc3, Cr1l, Prkg2, Eml3, Ybey,
Pamr1, Tshr, St3gal4, C17ORF75, Mcub, Trp53i13, Grin2d, Tox3, Gdpd2, Tln2, Adgra1, Fryl, Rest, Vangl1, Rcn1, Tnnt1, Gpr12, Rgs16, Plce1, Acsl3, Rbfox1, Igfbp7, Anapc7, Zap70, Hrh3,
Ankrd34c, Osbpl3, Ero1b, Adra2b, C1ORF192, Epgn, Sdc2, Pdia5, Irx4, Ramp3, Tbk1, Serpinh1, Rflnb, Osbpl5, Calb1, Ap2a2, Col12a1, L1cam, Grm1, Rbm6, Gstm2, Crb1, Atxn7l1, Tlk2, Ripk4,
Dkk2, Or4k5, Sub1, Cacnb2, Axin2, Clmn, Zfp423, Or51i2, Ca9, Stxbp4, Enkur, Ctnnb1, Syt9, P2ry1, Kif6, Cnmd, Ccdc136, Kcnc2, Rarres2, Stard6, Gbx1, Lrrc23, Rims3, Kcnj12, Fah,
Dpysl5, C9ORF142, Npb, Kdm6a, Gabra4, Gtf2ird1, Pak1ip1, Trpm6, Zfx, LOC102288414, Il15ra, Cep152, Col25a1, Slc1a5, Gss, Prkch, Kcnip4, Shisal1, Rreb1, Grm2, Piwil4, Cnn2, Slc23a2, Zbtb1, Stoml3

Down-regulated or lower (300):
Gad1, Kcnv2, Rfk, Pin4, Cabp7, Pcdhb14, Il13, Tnfrsf11b, Dppa5a, Lenep, Slc27a2, Elmod1, Pole4, Mst1r, Ythdf2, Rnf185, Plcz1, Syt2, Otof, Or51f2, Tor1b, Nfkbiz, Serpine1, Phactr1, Gadd45a,
Mei1, Pxn, Sox6, Pawr, Tnfaip3, Msrb2, Csf3, Egln2, Zfp467, Slc32a1, Yju2b, Prss41, HLA-A, Rasgef1c, Chst15, Or4b1, Rnpepl1, Btf3l4, Tex12, Dolk, Barhl1, Tmem86b, Tbp, Camp, Rnf139,
Ap1g2, Tmprss11d, Mark1, Nlrp3, Trnau1ap, Otud6b, Mpl, Exoc7, Psmd10, Tmem140, Afdn, Dlx2, Zdhhc13, Rfesd, Cry1, Slc26a8, Xpa, Abhd11, Slc22a5, Epsti1, Erbb4, Xk, Slc39a6, Dmgdh, Prdx1,
Tpbg, Ghsr, Syn3, Cyth1, Pold3, Kifc1, Adgrl2, Fbxo2, REN, Rps6ka6, Tlr3, Rcan1, Ablim2, Stk3, Mlec, Pnkd, Bcl7b, Lrrc66, Cenpq, Gpr141, Manea, Sgsh, Gcgr, Nptx1, Cd22,
Cd3e, Klhl1, Pdk3, Irf4, Def6, Pfkfb3, Ndst4, Prmt9, Arhgap15, Insr, Slc19a2, Lifr, Zfp24, Tmem178, Naaladl2, Fbxo46, Ipmk, Tnfsf12, Jaml, Cygb, Col6a1, Col4a2, Polr2g, Cip2a, Chchd5,
Unc5a, Adcy3, Crhr1, Gse1, Agtr1a, Gmfb, Stat4, Kdm4c, Hectd3, Nova1, Chodl, C17ORF62, Inpp5f, Gfra4, Crem, Slc36a4, Lman1, Ano7, Rax, Smg5, Ints7, Ubash3b, Med9, Dpf2, Spef2,
Tigd5, Phospho1, Socs5, Fundc1, Tnpo1, Dmbx1, Nudt22, Pphln1, Ssr1, Trh, Bmx, Ap4b1, Mmp19, Guca2b, Rapgef4, Penk, Sigmar1, Zbtb39, C8ORF33, Ssbp2, Wdr27, Pgghg, Wdr73, Riok1, Washc1,
Pcdh7, Tmem218, Fancd2, Megf10, Pcp2, Ppp2r3c, Nrap, Fam135b, Samd4, Kcnc4, Mtf1, Igsf3, Lysmd2, Spns2, Mtfr1, Hpca, Sst, Tmem9b, Prss12, Ccdc126, Mppe1, Gabrp, Arrdc2, Dnajc12, Dach1,
Mapk14, Ccdc63, Tcf23, Slc9a5, Pomt1, Upk1a, Nck1, Spata19, Pou4f3, Atp6v1b2, Tfec, Fam98a, Cox16, Tmprss6, Zdhhc20, Glis2, Ighmbp2, Igfbp6, Fbxw5, Scamp3, Mthfd2, Dpysl4, Tfap4, Rnf213, Cndp2,
Adam11, Pkia, Sv2c, Zfp638, Cntln, Fam78a, Sgcz, Tcerg1, Arnt2, Zg16, Siah3, Htra4, Igf2bp3, Pabpc4, Wdr62, Lrriq4, Lgsn, Hmox2, Aplnr, Dcp2, Scg3, Taf13, Ints5, Flad1, Nufip2,
Iapp, Ttll4, Dtx3l, Heatr5a, Lin28a, Ndufa8, Ano9, Ube3b, L3mbtl4, Slc28a2, Adra1a, Ppp1r7, Mbnl3, Irf9, Pals1, Pfkfb4, Tnfrsf12a, Ncam2, Tomm40, Gtf2h2, Cnga2, Soat2, Ube2v1, Tbc1d30, Negr1,
Lrrc4c, Cby2, Hmox1, Clip4, Efna3, Shroom2, Acp3, Htra1, Srgap3, Gpr85, Siglece, Frg1, Klk5, Ap3s1, Syap1, Fanca, Lefty1, Arpc2, Gins4, Depdc1a, Lgals8, Wdr18, Gldn, Mc1r, Txnl4a
